Organism: Danio rerio
Source: Alliance of Genome Resources curated wild-type expression
Aspect: zebrafish anatomy

Genes expressed here (1):
- mpx (myeloid-specific peroxidase): (Pharyngula:High-pec, RNA in situ) PMID:23599728

Structure: pericardial cavity
Anatomical space in which the heart is located and is surrounded by the pericardium.
Identifier: ZFA:0001655
Synonyms: thoracic cavity
Parent terms: is a anatomical entity; is a anatomical space; part of coelom; part of pericardial region
